# positive regulation of glutamate secretion

Organism: Gallus gallus
Source: Gene Ontology annotations
Aspect: biological process
Evidence codes: IEA electronic annotation; ISS sequence or structural similarity

Any process that activates or increases the frequency, rate or extent of the controlled release of glutamate.

Genes annotated directly (2):
- SYT4 (synaptotagmin 4): involved in, IEA
- GRIN2B (glutamate ionotropic receptor NMDA type subunit 2B): involved in, ISS

Identifier: GO:0014049
Synonyms: up regulation of glutamate secretion; up-regulation of glutamate secretion; upregulation of glutamate secretion
Parent terms: is a regulation of glutamate secretion; is a positive regulation of organic acid transport; is a positive regulation of amino acid transport; is a positive regulation of secretion by cell
Regulates: positively regulates glutamate secretion
